# atrioventricular valve development

Organism: Danio rerio
Source: FishEnrichr library Phenotype GeneRIF Predicted zscore
Set type: genes predicted for the term from their co-expression with genes already linked to it

Genes (78):
adgra2, alcama, arxa, ascl1a, ascl1b, bhlhe22, boc, cdh2, cdon, col11a2, col18a1a, col4a5, col4a6, dla, dlx5a, ebf3a, en2a, epha4a, ephb4a, evx2, fabp7a, fgfr2, flncb, flt4, foxc1b,
fras1, frem1b, frem3, gap43, gbx2, gli1, gli2a, gli2b, gsk3ba, hapln1a, hmcn2, hoxd4a, igf2bp1, isl2a, jag2b, jam3b, kdm6ba, lama5, lamb1a, lfng, lrp5, mdka, meis1b, meis3, mmp15b,
myh10, notch1b, notch3, nr2e1, nr2f2, ntn1b, otpb, pax6a, pdgfra, plod1a, pou3f2b, prdm12b, ptch2, s1pr1, serpinh1b, sfrp2, shox, slit3, smyhc1, sox5, sox9a, tfap2a, top2b, tox, vclb,
zbtb16a, zeb1b, znf503
